Organism: Homo sapiens
Source: Enrichr library Virus-Host PPI P-HIPSTer 2020
Set type: human proteins that interact, or are predicted to interact, with a virus or viral protein
Resource: http://phipster.org/

Genes (24):
RBL1, BRCA1, BAG3, RB1, YWHAG, YWHAZ, TRIB3, GSK3B, SFN, HSPA8, ESR1, YWHAQ, YWHAE, CTNNB1, YWHAB, STAT3, SRC, CSNK2A1, YWHAH, CDK2, STAT1, ATM, RBL2, GRB2

Set: Human betaherpesvirus 6A protein DR1 (gene: DR1)
